# oxidative DNA demethylase activity (GO:0035516)

Organism: Mus musculus
Source: miEAA, GO Annotations indirect mature

microRNAs (18):
- mmu-miR-1942
- mmu-miR-297c-5p
- mmu-miR-466c-5p
- mmu-miR-669c-3p
- mmu-miR-466f-3p
- mmu-miR-466q
- mmu-miR-297b-5p
- mmu-miR-511-3p
- mmu-miR-343
- mmu-miR-329-3p
- mmu-miR-466b-5p
- mmu-miR-467f
- mmu-miR-466i-3p
- mmu-miR-362-3p
- mmu-miR-297a-5p
- mmu-miR-6908-3p
- mmu-miR-466o-5p
- mmu-miR-3473c
